epilepsy, early-onset, with or without developmental delay
Homo sapiens, GenCC gene-disease validity submissions

Identifier: MONDO:0030005

Genes (1):
- SETD1A (SET domain containing 1A, histone lysine methyltransferase): limited (autosomal dominant, Ambry Genetics); limited (unknown, Labcorp Genetics (formerly Invitae)) PMID:24853937 PMID:26974950
